Disease: Neonatal Intractable Myoclonus
Species: Rattus norvegicus
Database: Rat Genome Database disease ontology annotations
Description: A severe neurologic disorder characterized by the onset of intractable myoclonic seizures soon after birth. Affected infants have intermittent apnea, abnormal eye movements, pallor of the optic nerve, and lack of developmental progress. Brain imaging shows a progressive leukoencephalopathy. (OMIM)
Identifier: DOID:9006777
Synonyms: KIF5A-RELATED INTRACTABLE NEONATAL MYOCLONUS; NEIMY
Parent terms: is a Myoclonus
Evidence codes: ISO sequence orthology

Genes annotated directly (1):
- Kif5a (kinesin family member 5A): ISO from OMIM; ISO from ClinVar PMID:18853458
